microRNA set: ZNF492
Species: Homo sapiens
Database: miEAA, miRTarBase mature

microRNAs (4):
- hsa-miR-155-5p
- hsa-miR-32-5p
- hsa-miR-92a-3p
- hsa-miR-92b-3p
